Compound: catechol
Species: Homo sapiens
Database: DSigDB
Evidence: text mining of abstracts

Genes named with it (26):
- HEBP1 (heme binding protein 1): PMID 20599928, 23892357, 22038897, 20558128, 23843041
- ESR1 (estrogen receptor 1): PMID 21087115, 21777512, 22642258, 22140478, 22290292, 24598415
- LCN2 (lipocalin 2): PMID 22946879, 22946879, 23755875, 20581821, 22291019
- MPO (myeloperoxidase): PMID 24121728, 19931446, 24035852, 21464602, 22980838, 22894109
- CYP2C8 (cytochrome P450 family 2 subfamily C member 8): PMID 21402622, 21402622, 22729568, 20472053, 21622626, 24772967
- SLC25A16 (solute carrier family 25 member 16): PMID 23855875, 22176202, 22746328, 24991526, 23602878, 23416923
- HMOX1 (heme oxygenase 1): PMID 24023820, 19740641, 23261967, 20226179, 20226179, 20599928
- EREG (epiregulin): PMID 20554242, 25053090, 22129592, 23474730, 20329711, 23009162
- DECR1 (2,4-dienoyl-CoA reductase 1): PMID 23777616, 22167219, 24890653, 20049512, 21497599, 22128221
- CXCR1 (C-X-C motif chemokine receptor 1): PMID 22250002, 20387788, 20392074, 21396112, 21341798, 23996120
- NDUFA5 (NADH:ubiquinone oxidoreductase subunit A5): PMID 20426426, 20980054, 19787347, 22769580, 21463600, 20695438
- SLC7A1 (solute carrier family 7 member 1): PMID 21839122, 22426356, 22426356, 23305284, 22724538, 22370948
- CYGB (cytoglobin): PMID 20515955, 21622626, 19931366, 21927719, 19604582, 22290292
- CYP2B6 (cytochrome P450 family 2 subfamily B member 6): PMID 21087115, 22769580, 22642258, 21622626, 22671862, 23721565
- TAS2R62P (taste 2 receptor member 62, pseudogene): PMID 22267507, 21927719, 21706169, 20452977, 20727010
- ATP8A2 (ATPase phospholipid transporting 8A2): PMID 24416599, 21595477, 23777606, 23893114, 21538410, 20347921
- ROS1 (ROS proto-oncogene 1, receptor tyrosine kinase): PMID 23680987, 22488607, 20807703, 22806963, 22126130, 20347921
- GYPE (glycophorin E (MNS blood group)): PMID 22671862, 22671862, 22671862, 24047243, 24047243, 24047243
- TYR (tyrosinase): PMID 23574677, 21255992, 23356548, 22172649, 23352755, 23395727
- GTF2A1L (general transcription factor IIA subunit 1 like): PMID 23743045, 24729261, 21240422, 20146453, 20678920, 21473618
- CASP3 (caspase 3): PMID 23098702, 23777606, 21766178, 22970428, 23261589, 24177245
- SLC26A1 (solute carrier family 26 member 1): PMID 20864334, 20934508, 20589861, 20026093, 22972318, 23843041
- CYLD (CYLD lysine 63 deubiquitinase): PMID 20672081, 23609969, 23910278, 22532124, 20695596, 23953139
- HBB (hemoglobin subunit beta): PMID 23702883, 20678920, 21712061, 23022512, 24141029
- COMT (catechol-O-methyltransferase): PMID 20659173, 21769726, 22483290, 21695287, 24390993, 21397529
- TNF (tumor necrosis factor): PMID 20524667, 20599928, 21497599, 21497599, 20590345, 20590345
